# glycerol-3-phosphate dehydrogenase [NAD(P)+] activity

Organism: Candida parapsilosis CDC317
Source: Gene Ontology annotations
Aspect: molecular function
Evidence codes: IEA electronic annotation

Catalysis of the reaction: sn-glycerol 3-phosphate + NAD(P)+ = glycerone phosphate + NAD(P)H + H+.

Genes annotated directly (1):
- GPD2 (Gpd2p): enables, IEA

Identifier: GO:0047952
Synonyms: glycerol phosphate dehydrogenase (nicotinamide adenine dinucleotide (phosphate)) activity; glycerol-3-phosphate dehydrogenase (NAD(P)+) activity
Parent terms: is a oxidoreductase activity, acting on the CH-OH group of donors, NAD or NADP as acceptor
